GOBP_ANTRAL_OVARIAN_FOLLICLE_GROWTH
Homo sapiens, MSigDB 2026.2.Hs, GO biological process

antral ovarian follicle growth

Exact source: GO:0001547

Members (6):
- BMPR1B (bone morphogenetic protein receptor type 1B)
- EREG (epiregulin)
- NPPC (natriuretic peptide C)
- NPR2 (natriuretic peptide receptor 2)
- TNFAIP6 (TNF alpha induced protein 6)
- ZP3 (zona pellucida glycoprotein 3)
